# ZDHHC7

Organism: Homo sapiens
Source: miEAA, miRTarBase mature

microRNAs (16):
- hsa-miR-1229-3p
- hsa-miR-192-3p
- hsa-miR-19a-3p
- hsa-miR-19b-3p
- hsa-miR-216b-3p
- hsa-miR-26b-5p
- hsa-miR-298
- hsa-miR-3529-3p
- hsa-miR-3646
- hsa-miR-4480
- hsa-miR-507
- hsa-miR-557
- hsa-miR-603
- hsa-miR-615-3p
- hsa-miR-8064
- hsa-miR-877-3p
